mitotic actomyosin contractile ring assembly actin filament organization
Macaca mulatta, Gene Ontology annotations

Any actin filament organization that is involved in mitotic actomyosin contractile ring assembly.

Identifier: GO:1903479
Synonyms: actin filament organisation involved in contractile ring assembly involved in mitotic cytokinesis; actin filament organisation involved in mitotic actomyosin contractile ring assembly; actin filament organization involved in mitotic actomyosin contractile ring assembly
Parent terms: is a mitotic cell cycle process; is a actomyosin contractile ring assembly actin filament organization; part of mitotic actomyosin contractile ring assembly
Aspect: biological process
Evidence codes: IBA biological aspect of ancestor

Genes annotated directly (3):
- IQGAP3 (IQ motif containing GTPase activating protein 3): involved in, IBA
- IQGAP2 (IQ motif containing GTPase activating protein 2): involved in, IBA
- IQGAP1 (IQ motif containing GTPase activating protein 1): involved in, IBA
